Organism: Mus musculus
Source: Enrichr library MGI Mammalian Phenotype 2017
Set type: genes associated with a phenotype

Genes (125):
- Nxn (nucleoredoxin)
- Rpl38 (ribosomal protein L38)
- Vax1 (ventral anterior homeobox 1)
- Fzd2 (frizzled class receptor 2)
- Ckap5 (cytoskeleton associated protein 5)
- Ap2b1 (adaptor-related protein complex 2, beta 1 subunit)
- Cilk1 (ciliogenesis associated kinase 1)
- Sos1 (SOS Ras/Rac guanine nucleotide exchange factor 1)
- Nprl3 (nitrogen permease regulator-like 3)
- Mks1 (MKS transition zone complex subunit 1)
- Kdf1 (keratinocyte differentiation factor 1)
- Col2a1 (collagen, type II, alpha 1)
- Slc32a1 (solute carrier family 32 (GABA vesicular transporter), member 1)
- Adgra2 (adhesion G protein-coupled receptor A2)
- Col11a1 (collagen, type XI, alpha 1)
- Dph1 (diphthamide biosynthesis 1)
- Anp32b (acidic nuclear phosphoprotein 32 family member B)
- Ift140 (intraflagellar transport 140)
- Sox11 (SRY (sex determining region Y)-box 11)
- Hoxa2 (homeobox A2)
- Msx1 (msh homeobox 1)
- Rab34 (RAB34, member RAS oncogene family)
- Sufu (SUFU negative regulator of hedgehog signaling)
- Smoc1 (SPARC related modular calcium binding 1)
- Tctn2 (tectonic family member 2)
- Qrich1 (glutamine-rich 1)
- Inpp5e (inositol polyphosphate-5-phosphatase E)
- Pitx1 (paired-like homeodomain transcription factor 1)
- Pnn (pinin)
- Qsox1 (quiescin Q6 sulfhydryl oxidase 1)
- Fbxo11 (F-box protein 11)
- Glce (glucuronyl C5-epimerase)
- Chuk (conserved helix-loop-helix ubiquitous kinase)
- TP63
- Bmp7 (bone morphogenetic protein 7)
- Twist1 (twist basic helix-loop-helix transcription factor 1)
- Efna5 (ephrin A5)
- Chrd (chordin)
- Sdccag8 (serologically defined colon cancer antigen 8)
- Pdgfra (platelet derived growth factor receptor, alpha polypeptide)
- Efnb2 (ephrin B2)
- Eya4 (EYA transcriptional coactivator and phosphatase 4)
- Egfr (epidermal growth factor receptor)
- Ccp110 (centriolar coiled coil protein 110)
- Papss2 (3'-phosphoadenosine 5'-phosphosulfate synthase 2)
- Smad7 (SMAD family member 7)
- Acvr2a (activin receptor IIA)
- Cyp51 (cytochrome P450, family 51)
- Ror2 (receptor tyrosine kinase-like orphan receptor 2)
- Rspo2 (R-spondin 2)
- Hspg2 (perlecan (heparan sulfate proteoglycan 2))
- Zic3 (zinc finger protein of the cerebellum 3)
- Wrn (Werner syndrome RecQ like helicase)
- Osr2 (odd-skipped related 2)
- Efnb1 (ephrin B1)
- Dnm2 (dynamin 2)
- Wdr19 (WD repeat domain 19)
- Vegfa (vascular endothelial growth factor A)
- Pitx2 (paired-like homeodomain transcription factor 2)
- Kif7 (kinesin family member 7)
- Slmap (sarcolemma associated protein)
- Plxnd1 (plexin D1)
- Gsk3b (glycogen synthase kinase 3 beta)
- Gad1 (glutamate decarboxylase 1)
- Nabp2 (nucleic acid binding protein 2)
- Jag2 (jagged 2)
- Loxl3 (lysyl oxidase-like 3)
- Fgf9 (fibroblast growth factor 9)
- Mnt (max binding protein)
- Irf6 (interferon regulatory factor 6)
- Pcsk5 (proprotein convertase subtilisin/kexin type 5)
- Acan (aggrecan)
- Tbx1 (T-box 1)
- Itgb8 (integrin beta 8)
- Lasp1 (LIM and SH3 protein 1)
- Wnt5a (WNT family member 5A)
- Midn (midnolin)
- Adamts6 (ADAM metallopeptidase with thrombospondin type 1 motif 6)
- Cdkn1c (cyclin dependent kinase inhibitor 1C)
- Dlg1 (discs large MAGUK scaffold protein 1)
- Glg1 (golgi apparatus protein 1)
- Recql4 (RecQ protein-like 4)
- Grhl3 (grainyhead like transcription factor 3)
- Rax (retina and anterior neural fold homeobox)
- Casp3 (caspase 3)
- Dhrs3 (dehydrogenase/reductase 3)
- Tmem107 (transmembrane protein 107)
- Lrp2 (low density lipoprotein receptor-related protein 2)
- Zeb1 (zinc finger E-box binding homeobox 1)
- Pcnt (pericentrin (kendrin))
- Fgfr1 (fibroblast growth factor receptor 1)
- Pkdcc (protein kinase domain containing, cytoplasmic)
- Gdf11 (growth differentiation factor 11)
- Dlx2 (distal-less homeobox 2)
- Asxl1 (ASXL transcriptional regulator 1)
- Robo1 (roundabout guidance receptor 1)
- Tgfb3 (transforming growth factor, beta 3)
- Tfap2a (transcription factor AP-2, alpha)
- Wnt9b (WNT family member 9B)
- Tbx10 (T-box 10)
- Pigv (phosphatidylinositol glycan anchor biosynthesis, class V)
- Gldc (glycine decarboxylase)
- Trappc10 (trafficking protein particle complex 10)
- Fgfr2 (fibroblast growth factor receptor 2)
- Edn1 (endothelin 1)
- Tapt1 (transmembrane anterior posterior transformation 1)
- Dlx1 (distal-less homeobox 1)
- Gbx2 (gastrulation brain homeobox 2)
- Barx1 (BarH-like homeobox 1)
- Kat6a (K(lysine) acetyltransferase 6A)
- Prickle1 (prickle planar cell polarity protein 1)
- Wdpcp (WD repeat containing planar cell polarity effector)
- Lrp6 (low density lipoprotein receptor-related protein 6)
- Foxc2 (forkhead box C2)
- Lhx8 (LIM homeobox protein 8)
- Oca2 (oculocutaneous albinism II)
- Tcof1 (treacle ribosome biogenesis factor 1)
- Satb2 (special AT-rich sequence binding protein 2)
- Ermp1 (endoplasmic reticulum metallopeptidase 1)
- Nsd2 (nuclear receptor binding SET domain protein 2)
- Sc5d (sterol-C5-desaturase)
- Gabrb3 (GABRB3, gamma-aminobutyric acid type A receptor subunit beta 3)
- Foxe1 (forkhead box E1)
- Esrp1 (epithelial splicing regulatory protein 1)
- Asph (aspartate-beta-hydroxylase)

Gene set: MP:0000111 cleft palate
